Organism: Homo sapiens
Source: DisGeNET, curated associations
Class: Congenital Abnormality

Associated genes (5):
- AQP1 (aquaporin 1 (Colton blood group)): score 0.30; CTD; 1 papers
- CFTR (CF transmembrane conductance regulator): score 0.30; CTD; 1 papers
- PKHD1 (PKHD1 ciliary IPT domain containing fibrocystin/polyductin): score 0.30; CTD; 1 papers
- SCT (secretin): score 0.30; CTD; 1 papers
- SLC4A2 (solute carrier family 4 member 2): score 0.30; CTD; 1 papers

Disease: Choledochal Cyst, Type IV
UMLS: C1257798
